MRPL28
Homo sapiens, Harmonizome dataset Pathway Commons Protein-Protein Interactions

mitochondrial ribosomal protein L28. Mammalian mitochondrial ribosomal proteins are encoded by nuclear genes and help in protein synthesis within the mitochondrion. Mitochondrial ribosomes (mitoribosomes) consist of a small 28S subunit and a large 39S subunit. They have an estimated 75% protein to rRNA composition compared to prokaryotic ribosomes, where this ratio is reversed. Another difference between mammalian mitoribosomes and prokaryotic ribosomes is that the latter contain a 5S rRNA. Among different species, the proteins comprising the mitoribosome differ greatly in sequence, and sometimes in biochemical properties, which prevents easy recognition by sequence homology. This gene encodes a 39S subunit protein, a part of which was originally isolated by its ability to recognize tyrosinase in an HLA-A24-restricted fashion. [provided by RefSeq, Jul 2008] (NCBI Entrez Gene Database, 10573)

Link: http://www.ncbi.nlm.nih.gov/gene/10573
Set type: interacting protein
Association: protein-protein associations from low-throughput or high-throughput protein-protein interaction data
Measurement: association by data aggregation

Genes (233):
ATAD3A, MRPS17, MRPS18A, MRPL23, GRPEL1, LONP1, MRPS25, MRPS35, PYCR2, SFXN1, HSPD1, MRPL20, RBFA, SDHA, KARS1, MRPL44, HDHD5, UBC, NDUFS2, MRPL10, SLC25A5, MCU, SUCLA2, PUS1, MRPL16,
SUCLG2, HK1, HTR2A, NDUFA9, MRPL43, COQ8A, NGRN, MRPL39, ALDH18A1, C1QBP, ALDH2, NDUFS3, MRPS6, FLAD1, HSPA9, TOP1, HSD17B10, GADD45GIP1, UQCRFS1, MRPL24, MRPL47, DHX30, PNPT1, TMLHE, VARS2,
MRPL27, AFG3L2, CHCHD1, GRSF1, POLDIP2, HARS2, AIFM1, MRPS16, MRPL46, MRPL4, ABCB7, RCC1L, AGK, MRPL54, MSLN, MRPL58, STOML2, YME1L1, COX4I1, MTRES1, ATP5MG, SLC25A6, GTPBP10, MTG1, PDK3,
ETFA, TRUB2, DNAJA3, SLC25A12, UQCRC1, SLC25A3, PTCD3, HNRNPDL, MRPS28, LETM1, MRPL1, MRPS2, AP2M1, AASS, MTPAP, THNSL1, PRDX4, ERLIN2, NPM1, TUBB4A, ALDH1L2, IMMT, IGF2BP2, RARS2, MRPL22,
PGAM5, NDUFS8, MALSU1, MRPL50, NOA1, MRPS31, MRPL14, MRPL15, ATP5PB, MRRF, MRPL55, ATP5F1A, MRPS22, ECH1, ISCA1, ME2, PCCB, MRPL2, PHB1, DDX28, TUFM, SLC25A11, MRPL9, NIPSNAP1, DBT,
HADHA, SLC25A10, SLC25A13, OAT, MRPL17, MRPL41, TUBB3, VDAC3, MRPS14, MRPS27, TRMT10C, PMPCB, MRPS11, RPUSD3, ALDH1B1, APP, METTL17, UQCRC2, ILF2, OXA1L, SLIRP, MRPS7, SLC25A18, FASTKD1, MTIF2,
MRPL51, SLC25A1, MRPL11, MOV10, ATP5PD, CLPX, YARS2, MRPS18B, CPT2, NSUN4, MRPS30, DLD, DAP3, AARS2, MRPS15, ACAD9, POLRMT, MRPS26, NDUFAF3, VDAC1, TFB1M, MRPL3, MRPL18, MCAT, MCCC2,
MRPL21, PMPCA, NME4, PUSL1, CUL3, CDC37, RPUSD4, MRPS9, PHB2, MRPL37, TIMM21, ACADVL, MRPL19, MMUT, SUCLG1, SUPV3L1, LRPPRC, MRPS5, FASTKD2, MRPS23, MRPS24, MRPS21, TFAM, NDUFS1, HSPA1B,
MRPL13, ATP5F1C, MMAB, GLUD1, NDUFA13, MRPL32, SLC25A4, ATAD3B, TWNK, ACOT9, ATP5F1B, ERAL1, MRPL48, MRPL40, PARS2, MRPL49, SARS2, SSBP1, PRORP, MRPS34, NDUFV1, SHMT2, PTCD1, GLDC, FARS2,
MRPS10, MRM3, MRM1, MRPL12, PRDX5, ECI1, TARS2, TEFM
